ML354
Homo sapiens, Probes & Drugs

Targets (9):
- AMPC: biochemical pActivity 6.15
- F2R (coagulation factor II thrombin receptor): biochemical pActivity 5.0
- F2RL3 (F2R like thrombin or trypsin receptor 3): antagonist; biochemical pActivity 6.85
- FTL (ferritin light chain): biochemical pActivity 4.55
- KMT2A (lysine methyltransferase 2A): biochemical pActivity 4.6
- LMNA (lamin A/C): biochemical pActivity 5.3
- MAPT (microtubule associated protein tau): biochemical pActivity 4.55
- MEN1 (menin 1): biochemical pActivity 4.6
- NPSR1 (neuropeptide S receptor 1): biochemical pActivity 4.7
